decreased basicranium angle
Mus musculus, Mouse Genome Informatics, Mammalian Phenotype annotations of single-gene genotypes

a decrease in the expected angle formed by a line representing the floor of the anterior cranial fossa intersecting a line representing the axis of the clivus of the base of the skull

Identifier: MP:0030267
Synonyms: decreased basicranial angle; decreased cranial base angle; reduced basicranial angle; reduced basicranium angle; reduced cranial base angle; small basicranial angle
Parent terms: is a abnormal basicranium angle

Genes whose perturbation gives this phenotype (1):
- pad (paddle): pad/pad PMID:7183705
